Organism: Danio rerio
Source: ZFIN single-gene phenotypes, by affected structure or process
Aspect: biological process

Genes whose perturbation gives this phenotype (1):
- gle1 (GLE1 RNA export mediator): (decreased occurrence) gle1<hi4161aTg/hi4161aTg> (TL) ZDB-PUB-160228-2

Phenotype: poly(A)+ mRNA export from nucleus
The directed movement of poly(A)+ mRNA out of the nucleus into the cytoplasm.
Identifier: GO:0016973
Synonyms: poly(A) mRNA export from nucleus; poly(A)+ mRNA export from cell nucleus; poly(A)+ mRNA export out of nucleus; poly(A)+ mRNA transport from nucleus to cytoplasm; poly(A)+ mRNA-nucleus export
Parent terms: is a mRNA export from nucleus
